# negative regulation of mitotic cell cycle, embryonic

Organism: Rattus norvegicus
Source: Gene Ontology annotations
Aspect: biological process
Evidence codes: IEA electronic annotation; ISO sequence orthology; ISS sequence or structural similarity

Any process that stops, prevents or reduces the rate or extent of progression through the embryonic mitotic cell cycle.

Genes annotated directly (2):
- Ctnnb1 (catenin beta 1): involved in, ISS; ISO
- Fzd3 (frizzled class receptor 3): involved in, IEA; ISO

Identifier: GO:0045976
Synonyms: down regulation of progression through embryonic mitotic cell cycle; down-regulation of progression through embryonic mitotic cell cycle; downregulation of progression through embryonic mitotic cell cycle; negative regulation of embryonic mitotic cell cycle; negative regulation of embryonic mitotic cell cycle progression; negative regulation of progression through embryonic mitotic cell cycle
Parent terms: is a regulation of mitotic cell cycle, embryonic; is a negative regulation of mitotic cell cycle
Regulates: negatively regulates mitotic cell cycle, embryonic
